# recombinational repair

Organism: Homo sapiens
Source: miEAA, miRPathDB GO Biological process mature

microRNAs (10):
hsa-miR-133a-5p hsa-miR-192-5p hsa-miR-193b-3p hsa-miR-215-5p hsa-miR-221-3p hsa-miR-223-3p hsa-miR-26a-5p hsa-miR-34a-5p hsa-miR-615-3p hsa-miR-708-3p
